decreased circulating factor VIII level
Rattus norvegicus, Rat Genome Database, Mammalian Phenotype annotations

reduced levels of the antihemophilic factor that is part of the factor VIII/von Willebrand factor complex; it is produced in the liver and acts in the intrinsic pathway of blood coagulation; it serves as a cofactor in factor X activation and this action is markedly enhanced by small amounts of thrombin

Identifier: MP:0012328
Synonyms: reduced circulating factor VIII level
Parent terms: is a abnormal circulating factor VIII level; is a decreased circulating protein level

Genes whose perturbation gives this phenotype (1):
- F8 (coagulation factor VIII): PMID:20626616
